# bulbus cordis endocardial lining

Organism: Mus musculus
Source: Alliance of Genome Resources curated wild-type expression
Aspect: anatomical structure

Genes expressed here (1):
- Nfatc1 (nuclear factor of activated T cells, cytoplasmic, calcineurin dependent 1): (TS17, immunohistochemistry) PMID:9515963

Further genes annotated to more specific terms (4):
- Aplnr (apelin receptor)
- Fn1 (fibronectin 1)
- Hand2 (heart and neural crest derivatives expressed 2)
- Tmsb4x (thymosin, beta 4, X chromosome)

Identifier: EMAPA:36487
Parent terms: is a endocardial lining; part of bulbus cordis
Child terms with annotated genes: bulbus cordis caudal half endocardial lining (3); bulbus cordis rostral half endocardial lining (4)
